# Tachycardia, Ventricular

Organism: Homo sapiens
Source: DisGeNET, curated associations
Class: Disease or Syndrome

Associated genes (11):
- RYR2 (ryanodine receptor 2): score 0.70; CTD; 2 papers
- CASQ2 (calsequestrin 2): score 0.69; CTD; 1 papers
- ABCC9 (ATP binding cassette subfamily C member 9): score 0.60; GENOMICS_ENGLAND; 1 papers
- SCN5A (sodium voltage-gated channel alpha subunit 5): score 0.40; CTD; 1 papers
- LMNA (lamin A/C): score 0.36; CTD; 1 papers
- KCNJ2 (potassium inwardly rectifying channel subfamily J member 2): score 0.32; CTD; 1 papers
- EPO (erythropoietin): score 0.30; CTD; 1 papers
- KCNJ8 (potassium inwardly rectifying channel subfamily J member 8): score 0.30; GENOMICS_ENGLAND; 1 papers
- NOS3 (nitric oxide synthase 3): score 0.30; CTD; 1 papers
- NPPB (natriuretic peptide B): score 0.30; CTD; 1 papers
- TNNT2 (troponin T2, cardiac type): score 0.30; CTD; 1 papers

UMLS: C0042514
